NCI-H1155
Homo sapiens, Harmonizome dataset Klijn et al., Nat. Biotechnol., 2015 Cell Line Gene CNV Profiles

Set type: cell line
Association: gene-cell line associations by copy number variation of gene across cell lines
Measurement: copy number variation by microarray

High copy number (1124):
PRB1, MPPED1, CACNG2, PVALB, LPEQ6126, NCF4, TBC1D22A-AS1, FOXRED2, TMPRSS6, IL2RB, KCTD17, CSF2RB, HDAC10, PHF21B, GRAMD4, PARVG, EFCAB6-AS1, MAPK12, KLHDC7B, MAPK11, SYCE3, BIK, TBC1D22A, MEI1, C22orf46P,
IFT27, MCAT, NCAPH2, LMF2, SCO2, TYMP, CIMAP1B, PLXNB2, DENND6B, TST, SCUBE1, EIF3D, MPST, LL22NC01-81G9.3, CIMIP4, TSPO, TUBGCP6, TXN2, LOC100506813, PPP6R2, LINC00898, PACSIN2, TTLL1, INPP5J, CCDC134,
ADM2, MIOX, SBF1, SEPTIN3, RBFOX2, SREBF2, C1QTNF6, SHANK3, SMIM45, MIR33A, SHISA8, CENPM, TNFRSF13C, MIR378I, NUP50, MIR3667, SNU13, CHKB, CHKB-DT, CHKB-CPT1B, CPT1B, MYH9, LOC100506679, SMTN, RTL6,
LOC100506562, XRCC6, PLA2G3, RAC2, MIR4762, ATXN10, SLC5A1, LOC339685, LINC01310, SSTR3, RPL23AP82, RABL2B, ACR, NAGA, PHETA2, SMDT1, NDUFA6, NDUFA6-DT, DESI1, PARVB, TTLL12, LOC100652925, SELENOM, CERK, PNPLA5,
PRR5, GRAP2, DMTN, TCF20, NUP50-DT, SELENOO, MIR4534, SNORD43, RPL3, SNORD83A, SNORD83B, SNORD139, SAMM50, MAPK8IP2, ARSA, WBP2NL, LOC100506737, GTSE1-DT, CYP2D7, GCAT, SULT4A1, PEBP4, DRG1, UPK3A, PPARA,
ANKRD54, MIR658, GALR3, ENTHD1, MIR3667HG, EIF4ENIF1, MORC2, RNU6-28P, TUG1, LOC100130899, SACK1F, EFCAB6, EIF3L, MIR659, BIN3, BIN3-IT1, MICALL1, SLC5A4, CCAR2, SFI1, RFPL3, RFPL3S, PKDREJ, C22orf42, AP1B1P1,
LINC00207, LOC339666, EGR3, PDLIM2, HR, CYTH4, LGI3, C8orf58, FHIP2B, FBLN1, PHYHIP, REEP4, RFPL2, CSDC2, NUDT18, OGFRP1, PMM1, CYP2D6, ST13, MIR3928, RNF185, LIMK2, PIK3IP1, PATZ1, SLC25A17,
MIR4766, XPNPEP3, DNAJB7, MGC15705, LINC01521, EPHX2, PNPLA3, BMP1, LOC401442, ARFGAP3, TRABD, DEPDC5, CDPF1, POLR2F, C22orf23, SOX10, TTC38, SIRAL2, PRR14L, SYNGR1, OSBP2, ELFN2, SORBS3, SUN2, CDC42EP1,
RTCB, BPIFC, GFRA2, SNORD68, RPL13, GTPBP1, DNAL4, NPTXR, R3HCC1, SPG7, LINC00229, LGALS2, SCARA5, FAM227A, CBY1, JOSD1, TOMM22, RBX1, MFNG, CARD10, CBX6, MIR3200, YWHAH, YWHAH-AS1, DUSP18,
RNU12, CYB5R3, LOC286114, MCHR1, APOL1, POLDIP3, FAM90A20, RRP7BP, TRIOBP, MORC2-AS1, H1-0, APOL5, NOL12, LGALS1, PDXP, EP300, A4GALT, CACNA1I, SFTPC, LOC100506271, MIR1281, RHOBTB2, CHRNA2, SERHL2, GGA1,
SH3BP1, DOK2, NPM2, LINC00965, FAM90A3, FAM90A15, FAM90A5, FAM90A13, CPNE7, PISD, PICK1, DOCK5, LZTS1, RIBC2, FBXO7, MB, POLR3D, MOV10L1, CHMP7, PANX2, MIR320A, DEFB109B, USP17L1, USP17L4, FAM66B,
TAB1, ZNF705G, LOXL2, LOC100506472, DLGAP2, CLU, NUGGC, PRR34-AS1, PRR34, LINC00899, LOC100507156, BAIAP2L2, PTK2B, DMC1, XPO7, LOC100507071, ATP5MGL, SLC16A8, FGF17, TNFRSF10B, MAFF, KBTBD11, DDX17, LOC100506544, L3MBTL2,
TNRC6B, TMEM184B, CHADL, PLA2G6, USP17L3, USP17L8, FAM90A12, FAM66E, MIR548I3, ZNF705B, FAM90A10, FAM90A14, FAM90A9, DEFB4B, DEFB4A, DEFB107B, DEFB107A, SPAG11B, SPAG11A, DEFB105A, DEFB105B, FAM90A8, FAM90A18, DEFB106A, DEFB106B,
DEFB103B, DEFB103A, DEFB104B, DEFB104A, FAM90A7, PRR23D2, PRR23D1, FAM90A19, LZTS1-AS1, SGSM3, KDELR3, KCTD9, FAM86B3P, MIEF1, ATF4, RPS19BP1, CDCA2, MCPH1, TNFRSF10A, MYOM2, ADSL, TNFRSF10A-DT, MGAT3, DPEP1, PIWIL2,
ZNF276, CHMP1A, SNHG4, VPS9D1-AS1, VPS9D1, SMC1B, SPATA33, LOC286083, APOBEC3G, CDK10, GNRH1, SPATA2L, POLR3H, NIPSNAP1, ZC3H7B, APOL2, MRTFA, SNORA74A, THOC5, TNFRSF10D, MIRLET7BHG, MIRLET7A3, MIRLET7B, MIR4763, PDGFB,
MIR3619, SLC35E4, NEFH, RANGAP1, APOBEC3F, ANGPT2, APOL6, APOBEC3H, MIR4287, ASCC2, XKR6, TIMP3, ACO2, TOB2, PHF5A, DPYSL2, MLC1, CSGALNACT1, MIR3674, NF2, SLC39A14, NKX2-6, CCDC157, KIAA1656, TBC1D10A,
SF3A1, NEFL, CLN8, ARHGEF10, PRR5-ARHGAP8, ENTPD4, CBX7, NEFM, C8orf74, PXDN, MYT1L, SCARA3, MIR596, LOC730668, HMGXB4, TCN2, APOBEC3A, ISX, MTMR3, CASTOR1, PES1, MIR4286, RNF215, KCNJ4, SEC14L4,
CSNK1E, TNFRSF10C, SLC18A1, SEC14L6, APOBEC3D, WNT7B, GAL3ST1, ATP6V1B2, TEF, NKX3-1, PPP3CC, RFPL1S, RFPL1, TOM1, LOC254896, LOC286059, OSM, ELP3, LIF, SLC25A37, KREMEN1, LOC100131395, TCF25, LOC100287015, SPIRE2,
FANCA, MSRA, LOC400927, UQCR10, NFAM1, HORMAD2, MIR598, SEC14L2, FAM87A, MTFP1, ADAM7, TRIM35, DEFA5, STMN4, EBF2, SDC4P, PNMA2, APOBEC3B, DEFA1B, DEFA3, DEFA1, DEFT1P2, DEFT1P, LOC100507530, DEFA4,
MTMR7, SYN3, SEC14L3, INTS9, DEFA10P, XKR5, LOC157273, SH2D4A, STC1, HMOX1, APOBEC3C, ZMAT5, ADAMDEC1, EIPR1, MIR3909, MIR3622A, MIR3622B, TTLL8, AP1B1, PNOC, AGPAT5, APOL4, ZNF395, CABP7, MIR4659A,
MIR4659B, MIR3653, SNORD125, LOC646513, MCM5, LPL, NAT1, RP1L1, APOL3, ADAM28, EXTL3, MC1R, ADRA1A, SOX7, RASL10A, DRC1, TUBB3, C22orf31, PRSS55, BLK, DEFB136, MTMR9, DEF8, CENPBD1P, DBNDD1,
AFG3L1P, PBK, CCDC25, RASD2, SLC35F6, PDGFRL, MIR124-1, MIR124-1HG, TRMT9B, LINC00208, KCNK3, EWSR1, RHBDD3, NAT2, GAS2L1, PSD3, MIR1322, FBXO16, PINX1, MIR548H4, ARHGAP8, GS1-24F4.2, LOC100507562, TNKS, DEFB134,
PPP1R3B, DEFB135, BNIP3L, SLC7A2, LINC00299, DPYSL5, LOC100128993, DEFA6, PPP2R2A, ASAP2, FAM66A, FDFT1, TRAPPC12, NEIL2, MTUS1, LINC00298, LOC649352, GALNT14, ESCO2, DRC4, SILC1, ALK, LOC100131510, PDIA6, KLHL29,
LINC02905, GAS8-AS1, NSAP11, MYT1L-AS1, DEFB1, GSR, UBXN8, SLC35G5, OTOF, TUSC3, PRDM7, MIR4660, KIF13B, OR4F21, GATA4, LOC100129129, RPL23AP53, IL17REL, CTSB, HMBOX1, MIR597, ZNF596, SERHL, WDR43, MIR548V,
EMID1, LOC100506990, FAM86B2, DEFB109A, FAM90A25P, RBPMS, ZDHHC2, DEFB130A, MIR3148, GTF2E2, PRAG1, LOC100132055, TDH, SLC66A3, ADI1, COLEC11, ROCK2, SNORD92, SNORD53, LINC02209, KLF11, LEPROTL1, SARAF, ERI1, FGL1,
MBOAT4, ATP6V1C2, LOC100506274, SNTG2, DCTN6, SMIM18, PIM3, FAM167A-AS1, LINC01304, EIF2B4, GTF3C2, SNX17, ZNF513, SPDYA, TRMT61B, URAHP, TEX15, LOC100506014, MIR4429, AGBL5, TMEM214, FTH1P3, VPS37A, CNOT7, RBPMS-AS1,
FZD3, SELENOI, ITGB1BP1, VSNL1, RAD51AP2, DUSP4, MIR1301, APOB, PCM1, GREB1, LOC100505774, MBOAT2, LOC100133267, ZNF705D, DNMT3A, CYS1, INTS10, PPP2CB, LOC729732, MIR4288, MAPRE3, CIMIP5, FAM167A, FLJ33534, SOX11,
LOC400940, PPP1CB, MFHAS1, CIB4, SLC30A3, PPP4R3B, CAD, TRIB2, EMILIN1, OST4, KHK, MYADML, FAM86B1, FAM90A2P, FAM85A, LOC727944, ADAM17, GTF3C2-AS1, PPM1G, MSR1, RPS7, RNASEH1-DT, CAPN14, ASB3, CGREF1,
MPV17, RNASEH1, TPO, LCLAT1, PRR30, PREB, ABHD1, LINC01249, ODC1, CENPO, PNPT1, NOL10, SNORA80B, LINC01115, LOC100506405, PLB1, CIMIP2C, CPSF3, KCNF1, NTSR2, CFAP36, GPR75-ASB3, LINC00487, DTNB, ERICH1,
FBXO25, SMC6, ID2, LRATD1, ATAD2B, ID2-AS1, MIR3125, ATRAID, SLC5A6, LBH, FAM66D, GEN1, DNAJC5G, TRIM54, UCN, PCARE, BABAM2, TCF23, USP17L2, USP17L7, LOC392196, RRM2, WRN, YPEL5, YWHAQ,
PURG, MIR3681, CENPA, IAH1, E2F6, HPCAL1, TMEM18, ADCY3, POMC, LINC00570, CAPN13, MIR4430, CLHC1, RPS27A, MTIF2, UBXN2A, CLIP4, CYRIA, PRORSD1P, CCDC88A, LONRF1, ASAH1, ADGRF3, LTBP1, ASXL2,
XDH, DCDC2C, LPIN1, MIR548S, MIR3926-2, MIR3926-1, MIR4262, TOGARAM2, PSME4, TAF1B, GRHL1, MIR3682, GPR75, CHAC2, ERLEC1, EHD3, KIDINS220, EFEMP1, EML6, FGF20, MFSD2B, LOC340357, PTRHD1, LINC00589, ACYP2,
CMPK2, TSPYL6, MICU3, SPTBN1, MIR383, KIF3C, HADHB, KRTCAP3, NRBP1, IFT172, RRP7A, BIRC6, CLDN23, FNDC4, RPL23AP32, LOC100505716, TTC27, RNF144A, MIR4261, LINC00486, LOC100505736, TDRP, YIPF4, RASGRP3, C8orf48,
LDAH, RAB10, OSR1, MIR4757, MSGN1, ALLC, WDCP, TP53I3, FKBP1B, SF3B6, CIMIP6, RSAD2, GRASLND, HADHA, NT5C1B, NT5C1B-RDH14, MIR4263, LOC650157, PUM2, CCDC85A, MIR4765, LINC00954, LOC100271832, RDH14, RTN4,
GCKR, LOC100506457, MIR558, WDR35, TTC32, TSLIG3A, LOC100506474, MATN3, SRD5A2, RBKS, GAREM2, PFN4, BABAM2-AS1, HS1BP3, MRPL33, NBAS, DNAJC27-AS1, NCOA1, DDX1, NLRC4, DNAJC27, SPAST, SLC30A6, DPY30, HP11026,
LOC100129434, EFR3B, RHOB, GDF7, FAM228B, FAM228A, SLC4A1AP, LOC100507630, SGCZ, LOC100131373, SUPT7L, LAPTM4A, MIR217, MIR216B, MIR216A, FLJ31356, CELSR1, ITSN2, NRG1, LOC100506317, GPN1, SPATA31H1, CCDC121, ZNF512, FOSL2,
CSMD1, TTTY11, RNF122, SNORD13, DUSP26, TTI2, MAK16, MYCN, MYCNOS, SDC1, DLC1, POFUT3, NRG1-IT3, PROS1, ARL13B, STX19, DHFR2, KCNU1, MIR3687-1, MIR3648-1, TEKT4P2, LOC100507420, SHISAL1, RAB11FIP1, CACNA1D,
BRF2, XXYLT1, ADGRA2, ERLIN2, LOC728024, PLPBP, PRB2, GOT1L1, LOC100507403, ZNF703, ADRB3, MIR3137, POMK, SFRP1, THAP1, EIF4EBP1, HGSNAT, MIR548AO, FNTA, RBMY2EP, HOOK3, MIR486-1, RNF170, TTTY23, SNTG1,
MIR4469, ASH2L, TACC1, COX19, RBMY1A1, RBMY1B, GPAT4, PLEKHA2, POTEA, LOC100507651, STAR, HTRA4, IKBKB, PXDNL, POLB, DKK4, FGFR1, CHRNA6, NKX6-3, LSM1, CHRNB3, LINC01289, RNF5P1, ZMAT4, ST18,
LOC100507464, TM2D2, SDR16C6P, BAG4, CHCHD7, SLC20A2, NKAIN3, LINC03042, DDHD2, PLPP5, TAFA5, LRRC15, PRKDC, SDR16C5, ANK1, ADAM9, MAPK15, CCDC166, GINS4, NSD3, XKR4, TTTY13, LINC02878, TSNARE1, TTPA,
SACK1H, VDAC3, CEBPD, MIR124-2HG, CLXN, GGH, LETM2, SPIDR, MIR4664, BPNT2, IQANK1, IDO1, LINC00588, MIR124-2, NSFP1, ARL17B, LRRC37A, MCM4, IDO2, TCIM, GOLGA7, CYP7B1, PLEC, LOC286177, MIR661,
TTTY22, TTTY2, TTTY1, TTTY8, TTTY7B, TTTY21, PENK, PLAG1, PLAT, LOC401463, BHLHE22, ADAM32, CHD7, ZNF707, UBE2V2, NRBP2, LOC286178, CLVS1, AP3M2, TSPY8, TSPY1, TSPY4, TSPY3, FAM197Y2, FAM197Y1,
FAM197Y5, FAM197Y8, TSPY10, RBMY1A3P, FAM197Y3, FAM197Y6, FAM197Y4, TTTY20, RBMY3AP, FAM197Y7, CPN2, SPATC1, OPLAH, DCP1A, MUC4, SBF1P1, ADAM5, GRINA, YTHDF3, CSPP1, SMPD5, GPAA1, GP5, PCMTD1, EXOSC4,
CYC1, GFUS, TIGD5, PYCR3, COPS5, TMEM44, OPRK1, ARFGEF1, RPS20, PARP10, FAM110B, CA8, EEF1D, SNORD54, TMEM44-AS1, SCRIB, MIR937, PUF60, PPP1R42, RAB2A, CYP2W1, LRRC24, SDHAP2, SNHG6, SNORD87,
TCF24, KAT6A, C8orf82, SHARPIN, MAF1, LINC00887, LRRC14, MOS, LINC01301, PDE7A, LINC00968, SMIM19, MTFR1, LINC00251, ARHGAP39, ACAP2, RECQL4, ADAM2, GPT, ADGRB1, PPP1R16A, DNAJC5B, SLC33A2, MCMDC2

Low copy number (301):
CYP21A2, LOC100506047, SPATA45, C4B, TNXA, ZFP36L2, LINC01126, ABCG8, LRPPRC, ABCG5, THADA, LOC375196, DYNC2LI1, ARHGEF33, SRSF7, GEMIN6, OXER1, HAAO, DHX57, MORN2, KCNG3, EML4, COX7A2L, MTA3, SOS1-IT1,
PLEKHH2, LOC728819, SOS1, CAMKMT, TMEM178A, THUMPD2, GALM, LOC728730, SLC8A1-AS1, SLC8A1, PPM1B, SLC3A1, PREPL, HNRNPLL, CDKL4, CYP21A1P, MAP4K3, SEPTIN7P9, LINC00999, HSD17B7P2, GATA3-AS1, DAZ2, TTTY4, TTTY17A, BPY2,
DAZ1, TTTY6, PRY, RBMY1J, PBOV1, PFKFB3, GATA3, ASB13, PITRM1-AS1, PITRM1, CALML5, ACTR3BP5, PFKP, SVIL2P, CCNY, ECHDC3, GJD4, OR4C11, LOC283070, FAM107B, OR4P4, OR4S2, CALML3, BEND7, FBH1,
NRP1, MIR4480, PARD3-DT, MIR3155B, MIR3155A, JCAD, PROSER2-AS1, GAD2, CCDC3, FAM171A1, DIP2C, ADARB2-AS1, CELF2, LYZL2, MIR4293, MIR604, WDR37, SVIL, PTCHD3P1, FZD8, IL2RA, UCN3, LINC00838, LOC100129055, MIR4683,
MCM10, RNU6-15P, LOC399716, MIR4481, OPTN, MAP3K8, GOLGA2P6, PRPF18, LOC399715, UCMA, PARD3, CUL2, LINC00837, ZNF37A, ZNF25, ZNF248, ZNF33BP1, ZNF33A, MIR3611, CELF2-AS1, LYZL1, CREM, NEBL-AS1, MTPAP, ADARB2,
ST8SIA6-AS1, ANKRD16, PROSER2, KIF5B, MIR938, RSU1, NEBL, CCDC7, ITGB1, SEPHS1, KIAA1217, ARHGAP21, LINC00200, AKR1E2, ST8SIA6, PRKCQ, GPR158-AS1, PRTFDC1, MIR1915, MIR1915HG, ENKUR, THNSL1, BAMBI, UPF2, RNU6-6P,
PHYH, CUBN, MPP7, MTRNR2L7, LINC00708, APBB1IP, MKX, EPC1, PRINS, MIR603, ODAD2, SEC61A2, ITGA8, LOC100288619, MIR1265, CDNF, DHTKD1, MIR548AK, GTPBP4, IL15RA, WAC-AS1, SFMBT2, GPR158, CELF2-AS2, ITIH5,
LOC100499489, LOC100289455, PIP4K2A, NUDT5, ZNF438, RBM17, MYO3A, LRRC37A6P, RAB18, ARHGAP12, USP6NL, PTCHD3, PTER, CDC123, MASTL, ACBD5, MIR5699, WAC, YME1L1, SKIDA1, SFTA1P, AKR1C6P, NMT2, HSPA14, PRKCQ-AS1,
PPIAP30, C1QL3, FAM238B, ITIH2, FAM238A, LOC100507663, LINC00710, PDSS1, RPP38-DT, RPP38, LINC00707, LINC00706, VIM, ABI1, ACBD7, VIM-AS1, ANKRD26, ZEB1, DIP2C-AS1, DCLRE1C, ZEB1-AS1, AKR1C2, TRDMT1, MEIG1, KLF6,
EBLN1, LOC100130992, STAM, DCLRE1CP1, COMMD3-BMI1, COMMD3, BMI1, MIR4675, TAF3, MINDY3, SPAG6, ANKRD30A, TUBB8, LARP4B, MLLT10, NSUN6, ARL5B, TTTY4B, CDY1B, BPY2B, GOLGA2P2Y, TTTY3B, TTTY17B, SUV39H2, TMEM236,
MIR511, MRC1, AKR1C1, LINC00709, HACD1, TASOR2, OLAH, TUBAL3, PLXDC2, MIR1254-2, OTUD1, DNAJC1, AKR1C3, SLC39A12-AS1, LOC100505502, GDI2, IDI2, AKR1C4, CACNB2, SLC39A12, C10orf67, LOC100507445, ATP5F1C, KIN, ARMC3,
PTF1A, MSRB2, AKR1C8, FAM238C, NET1, MALRD1, IDI2-AS1, RNU6-72P, LINC00702, IDI1, LINC00703, LOC100128356, MANCR, LINC00705, C4B_2, BTNL3, LINC00700, ZMYND11, FRMD4A, LINC00701, CAMK1D, STYXL1, STK17A, TTTY5, RBMY2FP,
LOC100652931
